GO term: negative regulation of connective tissue replacement
Species: Homo sapiens
Database: Gene Ontology annotations
Description: Any process that stops, prevents or reduces the frequency, rate or extent of connective tissue replacement.
Identifier: GO:1905204
Synonyms: down regulation of connective tissue replacement; down-regulation of connective tissue replacement; downregulation of connective tissue replacement
Parent terms: is a negative regulation of tissue remodeling; is a regulation of connective tissue replacement
Regulates: negatively regulates connective tissue replacement
Child terms with annotated genes: negative regulation of connective tissue replacement involved in inflammatory response wound healing (1)
Aspect: biological process
Evidence codes: IEA electronic annotation

Genes annotated directly (1):
- GATA4 (GATA binding protein 4): involved in, IEA

Further genes annotated to more specific terms (1):
PPARG
